Organism: Mus musculus
Source: TFLink, small- and large-scale evidence

Targets (1):
Cdk2

Transcription factor: Mbd3 (methyl-CpG binding domain protein 3)
